Set: nebivolol
Species: Homo sapiens
Database: Harmonizome dataset CTD Gene-Chemical Interactions
Link: http://ctdbase.org/detail.go?type=chem&acc=C052753
Set type: chemical
Association: gene-chemical associations by manual literature curation
Measurement: association by literature curation

Genes (16):
ADRB1, AGT, AR, CCL2, DDAH2, EDN1, ESR2, NCF2, NOS3, NOX1, NPPB, RAC1, REN, SOD2, TNNT2, VASP
